Trichoderma longibrachiatum: curated Gene Ontology annotations
Source: UniProt-GOA
Evidence codes: EXP inferred from experiment

chlorophenol O-methyltransferase activity (molecular function, GO:0030790)
- cmt1 (Chlorophenol O-methyltransferase): enables, EXP PMID:12957890
